# GO0006944 cellular membrane fusion

Organism: Homo sapiens
Source: miEAA, miRWalk GO mature

microRNAs (35):
hsa-let-7b-5p, hsa-let-7e-5p, hsa-let-7f-5p, hsa-miR-101-3p, hsa-miR-106b-5p, hsa-miR-10a-5p, hsa-miR-122-5p, hsa-miR-124-3p, hsa-miR-155-5p, hsa-miR-15a-5p, hsa-miR-16-5p, hsa-miR-193b-3p, hsa-miR-19b-3p, hsa-miR-22-3p, hsa-miR-26b-5p, hsa-miR-27a-3p, hsa-miR-30a-5p, hsa-miR-30b-5p, hsa-miR-3176, hsa-miR-320a-3p, hsa-miR-320c, hsa-miR-335-5p, hsa-miR-33a-5p, hsa-miR-342-3p, hsa-miR-34a-5p,
hsa-miR-373-3p, hsa-miR-375-3p, hsa-miR-421, hsa-miR-423-5p, hsa-miR-484, hsa-miR-489-3p, hsa-miR-505-3p, hsa-miR-7-5p, hsa-miR-92a-3p, hsa-miR-98-5p
